# proline-rich region binding

Organism: Bos taurus
Source: Gene Ontology annotations
Aspect: molecular function
Evidence codes: IBA biological aspect of ancestor; IEA electronic annotation; ISS sequence or structural similarity

Binding to a proline-rich region, i.e. a region that contains a high proportion of proline residues, in a protein.

Genes annotated directly (2):
- BAIAP2 (BAR/IMD domain containing adaptor protein 2): enables, ISS
- GAREM1 (GRB2 associated regulator of MAPK1 subtype 1): enables, IBA; IEA

Genes annotated directly: enables, IEA (7):
- ABL1 (ABL proto-oncogene 1, non-receptor tyrosine kinase)
- BAIAP2L1 (BAR/IMD domain containing adaptor protein 2 like 1)
- ITSN1 (intersectin 1)
- NEDD4 (NEDD4 E3 ubiquitin protein ligase)
- TCERG1 (transcription elongation regulator 1)
- WBP4 (WW domain binding protein 4)
- YAP1 (Yes1 associated transcriptional regulator)

Identifier: GO:0070064
Parent terms: is a protein binding
